GO term: RNA polymerase II C-terminal domain phosphoserine binding
Species: Candida albicans SC5314
Database: Gene Ontology annotations
Description: Binding to phosphorylated serine residues in the C-terminal domain of RNA polymerase II.
Identifier: GO:1990269
Synonyms: RNA Pol II C-terminal domain phosphoserine binding; RNAP II C-terminal domain phosphoserine binding
Parent terms: is a phosphoserine residue binding; is a RNA polymerase II C-terminal domain binding
Aspect: molecular function
Evidence codes: IBA biological aspect of ancestor

Genes annotated directly (2):
- CAALFM_C700070CA (uncharacterized protein): enables, IBA
- RTF1 (Rtf1p): enables, IBA
